GO term: DNA recombinase disassembly
Species: Mus musculus
Database: Gene Ontology annotations
Description: The disaggregation of a DNA recombinase complex into its constituent strand exchange proteins (recombinases).
Identifier: GO:1990986
Parent terms: is a protein-DNA complex disassembly
Aspect: biological process
Evidence codes: IDA direct assay; IEA electronic annotation; IMP mutant phenotype; ISO sequence orthology

Genes annotated directly (2):
- Fignl1 (fidgetin-like 1): involved in, IMP PMID:37439366; IMP PMID:39147779; IDA PMID:39636933; IEA; 1 more
- Firrm (FIGNL1 interacting regulator of recombination and mitosis): involved in, IMP PMID:37439366; IMP PMID:39147779; IMP PMID:39797737; IEA; 1 more
